# myofibrillar myopathy 5

Organism: Homo sapiens
Source: GenCC gene-disease validity submissions

Genes (1):
- FLNC (filamin C): strong (autosomal dominant, Labcorp Genetics (formerly Invitae)) PMID:15929027 PMID:17412757; supportive (autosomal dominant, Orphanet) PMID:15929027; definitive (autosomal dominant, G2P) PMID:15929027 PMID:19050726

Identifier: MONDO:0012289
